GOBP_OVULATION
Homo sapiens, MSigDB 2026.2.Hs, GO biological process

ovulation

Exact source: GO:0030728

Members (8):
NRIP1, INHBA, INHBB, MMP2, MMP19, EREG, LEP, HPGD
